Factor: TOP1 (DNA topoisomerase I) (part 2 of 4)
Species: Homo sapiens
Database: GTRD 20.06
Method: at least one ChIP-seq meta-cluster of the factor in the promoter, -1000 to +100 bp from the transcription start site

Bound genes, continued:
ELN, ELOA, ELOA-AS1, ELOB, ELOVL3, ELOVL7, ELP2, ELP3, ELP4, ELP5, EMC1-AS1, EMC2, EMC3, EMC6, EMC7, EMC8, EMC9, EME1, EMG1, EMG1-1, EML1, EML2, EML3, EML4, EML5,
EMP3, EMSY, EMX2OS, ENAH, ENC1, ENDOG, ENDOV, ENGASE, ENHO, ENKD1, ENKUR, ENO3, ENOX1, ENPP1, ENPP3, ENPP5, ENSG00000004866, ENSG00000100101, ENSG00000105793, ENSG00000105889, ENSG00000111780, ENSG00000111850, ENSG00000115239, ENSG00000116957, ENSG00000119812,
ENSG00000120341, ENSG00000120709, ENSG00000124593, ENSG00000130703, ENSG00000137843, ENSG00000139323, ENSG00000142539, ENSG00000144785, ENSG00000145979, ENSG00000150526, ENSG00000151067, ENSG00000151327, ENSG00000151611, ENSG00000156273, ENSG00000158169, ENSG00000159216, ENSG00000159239, ENSG00000162840, ENSG00000163156, ENSG00000163602, ENSG00000164053, ENSG00000164393, ENSG00000166848, ENSG00000167807, ENSG00000168852,
ENSG00000169093, ENSG00000171570, ENSG00000173366, ENSG00000174840, ENSG00000176124, ENSG00000176700, ENSG00000177738, ENSG00000178636, ENSG00000180071, ENSG00000180385, ENSG00000181222, ENSG00000182057, ENSG00000182621, ENSG00000183308, ENSG00000183586, ENSG00000184220, ENSG00000185168, ENSG00000186301, ENSG00000186448, ENSG00000186854, ENSG00000188002, ENSG00000188280, ENSG00000196295, ENSG00000196826, ENSG00000196951,
ENSG00000197536, ENSG00000197912, ENSG00000197943, ENSG00000198948, ENSG00000202360, ENSG00000203321, ENSG00000203497, ENSG00000203706, ENSG00000203709, ENSG00000203761, ENSG00000204055, ENSG00000204121, ENSG00000204860, ENSG00000205361, ENSG00000205622, ENSG00000206120, ENSG00000206417, ENSG00000206828, ENSG00000212994, ENSG00000213160, ENSG00000213228, ENSG00000213310, ENSG00000214106, ENSG00000214289, ENSG00000214347,
ENSG00000214369, ENSG00000214772, ENSG00000214796, ENSG00000214900, ENSG00000214999, ENSG00000215067, ENSG00000215154, ENSG00000215177, ENSG00000215296, ENSG00000215464, ENSG00000215838, ENSG00000215878, ENSG00000216519, ENSG00000217372, ENSG00000217801, ENSG00000218586, ENSG00000219784, ENSG00000219993, ENSG00000220347, ENSG00000220412, ENSG00000223349, ENSG00000223398, ENSG00000223473, ENSG00000223475, ENSG00000223508,
ENSG00000223635, ENSG00000223669, ENSG00000223725, ENSG00000223734, ENSG00000223745, ENSG00000223768, ENSG00000223797, ENSG00000223799, ENSG00000223813, ENSG00000224032, ENSG00000224043, ENSG00000224157, ENSG00000224311, ENSG00000224321, ENSG00000224358, ENSG00000224366, ENSG00000224465, ENSG00000224467, ENSG00000224505, ENSG00000224616, ENSG00000224647, ENSG00000224897, ENSG00000225046, ENSG00000225173, ENSG00000225205,
ENSG00000225264, ENSG00000225422, ENSG00000225506, ENSG00000225511, ENSG00000225727, ENSG00000225808, ENSG00000225914, ENSG00000225969, ENSG00000225979, ENSG00000226200, ENSG00000226212, ENSG00000226239, ENSG00000226419, ENSG00000226435, ENSG00000226659, ENSG00000226803, ENSG00000226856, ENSG00000226864, ENSG00000226912, ENSG00000226944, ENSG00000226954, ENSG00000226965, ENSG00000226968, ENSG00000227036, ENSG00000227177,
ENSG00000227245, ENSG00000227492, ENSG00000227543, ENSG00000227702, ENSG00000227775, ENSG00000227946, ENSG00000228043, ENSG00000228065, ENSG00000228144, ENSG00000228242, ENSG00000228265, ENSG00000228274, ENSG00000228288, ENSG00000228291, ENSG00000228293, ENSG00000228327, ENSG00000228350, ENSG00000228432, ENSG00000228485, ENSG00000228624, ENSG00000228782, ENSG00000228791, ENSG00000228801, ENSG00000228839, ENSG00000229204,
ENSG00000229291, ENSG00000229388, ENSG00000229498, ENSG00000229582, ENSG00000229666, ENSG00000229766, ENSG00000229836, ENSG00000229862, ENSG00000229922, ENSG00000229931, ENSG00000229947, ENSG00000229970, ENSG00000229989, ENSG00000230021, ENSG00000230124, ENSG00000230157, ENSG00000230185, ENSG00000230310, ENSG00000230337, ENSG00000230438, ENSG00000230457, ENSG00000230530, ENSG00000230570, ENSG00000230618, ENSG00000230658,
ENSG00000230731, ENSG00000230866, ENSG00000230955, ENSG00000231170, ENSG00000231207, ENSG00000231304, ENSG00000231424, ENSG00000231441, ENSG00000231770, ENSG00000231802, ENSG00000231856, ENSG00000231881, ENSG00000231909, ENSG00000231920, ENSG00000231991, ENSG00000232022, ENSG00000232065, ENSG00000232104, ENSG00000232118, ENSG00000232202, ENSG00000232265, ENSG00000232298, ENSG00000232600, ENSG00000232624, ENSG00000232848,
ENSG00000232912, ENSG00000232983, ENSG00000233008, ENSG00000233203, ENSG00000233246, ENSG00000233352, ENSG00000233396, ENSG00000233487, ENSG00000233509, ENSG00000233720, ENSG00000233797, ENSG00000233825, ENSG00000233975, ENSG00000234017, ENSG00000234076, ENSG00000234233, ENSG00000234279, ENSG00000234350, ENSG00000234494, ENSG00000234509, ENSG00000234678, ENSG00000234784, ENSG00000235035, ENSG00000235042, ENSG00000235151,
ENSG00000235237, ENSG00000235267, ENSG00000235280, ENSG00000235354, ENSG00000235549, ENSG00000235683, ENSG00000235910, ENSG00000235924, ENSG00000236008, ENSG00000236021, ENSG00000236200, ENSG00000236307, ENSG00000236333, ENSG00000236352, ENSG00000236514, ENSG00000236643, ENSG00000236677, ENSG00000237021, ENSG00000237054, ENSG00000237166, ENSG00000237193, ENSG00000237274, ENSG00000237298, ENSG00000237453, ENSG00000237557,
ENSG00000237854, ENSG00000237945, ENSG00000237980, ENSG00000238045, ENSG00000238049, ENSG00000238166, ENSG00000238221, ENSG00000238279, ENSG00000238290, ENSG00000238344, ENSG00000239445, ENSG00000239569, ENSG00000239899, ENSG00000239944, ENSG00000239969, ENSG00000240050, ENSG00000240063, ENSG00000240667, ENSG00000240790, ENSG00000241146, ENSG00000241456, ENSG00000241754, ENSG00000241907, ENSG00000242337, ENSG00000242759,
ENSG00000243024, ENSG00000243491, ENSG00000244153, ENSG00000244239, ENSG00000244295, ENSG00000244513, ENSG00000244573, ENSG00000244619, ENSG00000244627, ENSG00000244879, ENSG00000245059, ENSG00000245112, ENSG00000245322, ENSG00000245330, ENSG00000245468, ENSG00000245526, ENSG00000245552, ENSG00000245750, ENSG00000245904, ENSG00000245958, ENSG00000246250, ENSG00000246263, ENSG00000246889, ENSG00000247199, ENSG00000247324,
ENSG00000247570, ENSG00000247699, ENSG00000248515, ENSG00000248626, ENSG00000248821, ENSG00000248846, ENSG00000248993, ENSG00000249069, ENSG00000249085, ENSG00000249116, ENSG00000249216, ENSG00000249240, ENSG00000249345, ENSG00000249494, ENSG00000249540, ENSG00000249679, ENSG00000249738, ENSG00000249740, ENSG00000249898, ENSG00000249967, ENSG00000250061, ENSG00000250115, ENSG00000250222, ENSG00000250264, ENSG00000250299,
ENSG00000250600, ENSG00000250634, ENSG00000250692, ENSG00000250705, ENSG00000250910, ENSG00000250914, ENSG00000251003, ENSG00000251118, ENSG00000251131, ENSG00000251161, ENSG00000251279, ENSG00000251298, ENSG00000251396, ENSG00000251445, ENSG00000251516, ENSG00000251537, ENSG00000251550, ENSG00000252139, ENSG00000252211, ENSG00000252850, ENSG00000253172, ENSG00000253227, ENSG00000253266, ENSG00000253320, ENSG00000253390,
ENSG00000253477, ENSG00000253549, ENSG00000253552, ENSG00000253582, ENSG00000253603, ENSG00000253633, ENSG00000253669, ENSG00000253695, ENSG00000253865, ENSG00000254042, ENSG00000254271, ENSG00000254286, ENSG00000254333, ENSG00000254363, ENSG00000254483, ENSG00000254635, ENSG00000254692, ENSG00000254699, ENSG00000254732, ENSG00000254779, ENSG00000254854, ENSG00000254860, ENSG00000254893, ENSG00000254973, ENSG00000255045,
ENSG00000255073, ENSG00000255104, ENSG00000255121, ENSG00000255136, ENSG00000255139, ENSG00000255145, ENSG00000255159, ENSG00000255234, ENSG00000255236, ENSG00000255267, ENSG00000255292, ENSG00000255339, ENSG00000255439, ENSG00000255508, ENSG00000255568, ENSG00000255663, ENSG00000255790, ENSG00000255819, ENSG00000255835, ENSG00000255968, ENSG00000255992, ENSG00000256007, ENSG00000256028, ENSG00000256030, ENSG00000256035,
ENSG00000256083, ENSG00000256100, ENSG00000256164, ENSG00000256206, ENSG00000256377, ENSG00000256407, ENSG00000256500, ENSG00000256514, ENSG00000256566, ENSG00000256591, ENSG00000256594, ENSG00000256632, ENSG00000256646, ENSG00000256826, ENSG00000256966, ENSG00000257052, ENSG00000257129, ENSG00000257135, ENSG00000257155, ENSG00000257221, ENSG00000257327, ENSG00000257379, ENSG00000257389, ENSG00000257433, ENSG00000257520,
ENSG00000257545, ENSG00000257808, ENSG00000257818, ENSG00000257830, ENSG00000258017, ENSG00000258082, ENSG00000258101, ENSG00000258230, ENSG00000258253, ENSG00000258285, ENSG00000258325, ENSG00000258384, ENSG00000258404, ENSG00000258446, ENSG00000258457, ENSG00000258503, ENSG00000258615, ENSG00000258620, ENSG00000258633, ENSG00000258653, ENSG00000258655, ENSG00000258658, ENSG00000258665, ENSG00000258674, ENSG00000258677,
ENSG00000258691, ENSG00000258704, ENSG00000258728, ENSG00000258748, ENSG00000258790, ENSG00000258881, ENSG00000258924, ENSG00000258941, ENSG00000258957, ENSG00000258999, ENSG00000259053, ENSG00000259060, ENSG00000259066, ENSG00000259088, ENSG00000259130, ENSG00000259132, ENSG00000259164, ENSG00000259171, ENSG00000259215, ENSG00000259251, ENSG00000259347, ENSG00000259349, ENSG00000259354, ENSG00000259441, ENSG00000259467,
ENSG00000259522, ENSG00000259564, ENSG00000259580, ENSG00000259595, ENSG00000259685, ENSG00000259709, ENSG00000259753, ENSG00000259788, ENSG00000259827, ENSG00000259843, ENSG00000259943, ENSG00000259984, ENSG00000260000, ENSG00000260018, ENSG00000260093, ENSG00000260156, ENSG00000260170, ENSG00000260173, ENSG00000260213, ENSG00000260249, ENSG00000260281, ENSG00000260282, ENSG00000260342, ENSG00000260352, ENSG00000260420,
ENSG00000260430, ENSG00000260443, ENSG00000260475, ENSG00000260493, ENSG00000260498, ENSG00000260537, ENSG00000260565, ENSG00000260572, ENSG00000260608, ENSG00000260669, ENSG00000260714, ENSG00000260729, ENSG00000260742, ENSG00000260778, ENSG00000260851, ENSG00000260899, ENSG00000260927, ENSG00000260992, ENSG00000261002, ENSG00000261029, ENSG00000261071, ENSG00000261202, ENSG00000261220, ENSG00000261242, ENSG00000261348,
ENSG00000261423, ENSG00000261437, ENSG00000261514, ENSG00000261553, ENSG00000261575, ENSG00000261717, ENSG00000261804, ENSG00000261886, ENSG00000262099, ENSG00000262302, ENSG00000262408, ENSG00000262587, ENSG00000262633, ENSG00000262660, ENSG00000262691, ENSG00000262831, ENSG00000262879, ENSG00000263020, ENSG00000263063, ENSG00000263212, ENSG00000263370, ENSG00000263798, ENSG00000263884, ENSG00000263917, ENSG00000263934,
ENSG00000264057, ENSG00000264070, ENSG00000264093, ENSG00000264187, ENSG00000264289, ENSG00000264488, ENSG00000264630, ENSG00000264668, ENSG00000264845, ENSG00000264920, ENSG00000265008, ENSG00000265342, ENSG00000265451, ENSG00000265907, ENSG00000266013, ENSG00000266202, ENSG00000266304, ENSG00000266904, ENSG00000266913, ENSG00000266933, ENSG00000267022, ENSG00000267059, ENSG00000267144, ENSG00000267149, ENSG00000267168,
ENSG00000267228, ENSG00000267239, ENSG00000267265, ENSG00000267280, ENSG00000267321, ENSG00000267322, ENSG00000267332, ENSG00000267340, ENSG00000267385, ENSG00000267395, ENSG00000267422, ENSG00000267452, ENSG00000267552, ENSG00000267676, ENSG00000267699, ENSG00000267748, ENSG00000267764, ENSG00000268061, ENSG00000268173, ENSG00000268186, ENSG00000268230, ENSG00000268364, ENSG00000268643, ENSG00000268750, ENSG00000268784,
ENSG00000268858, ENSG00000268889, ENSG00000269054, ENSG00000269107, ENSG00000269139, ENSG00000269145, ENSG00000269403, ENSG00000269514, ENSG00000269533, ENSG00000269921, ENSG00000269954, ENSG00000269961, ENSG00000269968, ENSG00000270024, ENSG00000270084, ENSG00000270136, ENSG00000270149, ENSG00000270177, ENSG00000270228, ENSG00000270316, ENSG00000270332, ENSG00000270435, ENSG00000270575, ENSG00000270761, ENSG00000270775,
ENSG00000270982, ENSG00000271002, ENSG00000271022, ENSG00000271040, ENSG00000271099, ENSG00000271119, ENSG00000271200, ENSG00000271335, ENSG00000271361, ENSG00000271430, ENSG00000271443, ENSG00000271853, ENSG00000271855, ENSG00000271918, ENSG00000271949, ENSG00000271991, ENSG00000272057, ENSG00000272081, ENSG00000272086, ENSG00000272104, ENSG00000272139, ENSG00000272162, ENSG00000272172, ENSG00000272192, ENSG00000272205,
ENSG00000272259, ENSG00000272282, ENSG00000272384, ENSG00000272438, ENSG00000272523, ENSG00000272524, ENSG00000272525, ENSG00000272647, ENSG00000272657, ENSG00000272662, ENSG00000272677, ENSG00000272721, ENSG00000272741, ENSG00000272762, ENSG00000272772, ENSG00000272822, ENSG00000272894, ENSG00000272916, ENSG00000272921, ENSG00000272931, ENSG00000272967, ENSG00000272969, ENSG00000273004, ENSG00000273015, ENSG00000273106,
ENSG00000273129, ENSG00000273137, ENSG00000273154, ENSG00000273155, ENSG00000273179, ENSG00000273184, ENSG00000273189, ENSG00000273217, ENSG00000273249, ENSG00000273269, ENSG00000273297, ENSG00000273299, ENSG00000273331, ENSG00000273345, ENSG00000273571, ENSG00000273596, ENSG00000274269, ENSG00000274293, ENSG00000274322, ENSG00000274381, ENSG00000274547, ENSG00000274605, ENSG00000274721, ENSG00000274760, ENSG00000274798,
ENSG00000274874, ENSG00000274922, ENSG00000275198, ENSG00000275386, ENSG00000275559, ENSG00000275645, ENSG00000275646, ENSG00000276087, ENSG00000276089, ENSG00000276116, ENSG00000276302, ENSG00000276685, ENSG00000276784, ENSG00000276805, ENSG00000276991, ENSG00000277427, ENSG00000277460, ENSG00000277511, ENSG00000277524, ENSG00000277583, ENSG00000277599, ENSG00000277922, ENSG00000277968, ENSG00000278013, ENSG00000278050,
ENSG00000278083, ENSG00000278144, ENSG00000278400, ENSG00000278513, ENSG00000278819, ENSG00000278901, ENSG00000279029, ENSG00000279040, ENSG00000279063, ENSG00000279114, ENSG00000279140, ENSG00000279164, ENSG00000279212, ENSG00000279227, ENSG00000279407, ENSG00000279495, ENSG00000279507, ENSG00000279584, ENSG00000279672, ENSG00000279689, ENSG00000279691, ENSG00000279692, ENSG00000279742, ENSG00000279799, ENSG00000279809,
ENSG00000279840, ENSG00000279865, ENSG00000279876, ENSG00000279879, ENSG00000279886, ENSG00000279901, ENSG00000280022, ENSG00000280032, ENSG00000280040, ENSG00000280129, ENSG00000280138, ENSG00000280158, ENSG00000280177, ENSG00000280186, ENSG00000280187, ENSG00000280212, ENSG00000280303, ENSG00000280331, ENSG00000280351, ENSG00000280367, ENSG00000280420, ENSG00000280440, ENSG00000280571, ENSG00000280671, ENSG00000280717,
ENSG00000280890, ENSG00000280893, ENSG00000280987, ENSG00000281010, ENSG00000281039, ENSG00000281126, ENSG00000281311, ENSG00000281469, ENSG00000281501, ENSG00000282278, ENSG00000282682, ENSG00000282827, ENSG00000282836, ENSG00000282988, ENSG00000283142, ENSG00000283201, ENSG00000283208, ENSG00000283224, ENSG00000283233, ENSG00000283234, ENSG00000283263, ENSG00000283321, ENSG00000283332, ENSG00000283352, ENSG00000283563,
ENSG00000283580, ENSG00000283635, ENTPD1-AS1, ENTPD2, ENTPD3-AS1, ENTPD4, ENTPD5, ENTPD6, ENTPD7, ENTR1, ENTREP1, ENTREP3, ENY2, EOGT, EOMES, EP300, EP300-AS1, EP400P1, EPB41, EPB41L2, EPB41L4A, EPB41L4B, EPB41L5, EPC1, EPC1-AS1,
EPC2, EPCIP-AS1, EPDR1, EPG5, EPHA2, EPHB1, EPHB3, EPHB4, EPHB6, EPHX1, EPHX2, EPHX4, EPM2A-DT, EPM2AIP1, EPN2, EPN3, EPOR, EPRS1, EPS15L1, EPS8, EPS8L1, EPSTI1, ERAL1, ERAP1, ERAP2,
ERBB2, ERBB3, ERBIN, ERCC1, ERCC4, ERCC5, ERCC6, ERCC6L2, ERCC6L2-AS1, ERCC8, EREG, ERF, ERG28, ERGIC1, ERGIC3, ERH, ERI1, ERI2, ERICH5, ERLEC1, ERLIN1, ERLIN2, ERMAP, ERMARD, ERMN,
ERMP1, ERP29, ERP44, ERRFI1, ERVK3-1, ESAM, ESAM-AS1, ESD, ESF1, ESPL1, ESR2, ESRP1, ESRP2, ESRRB, ESS2, ESYT1, ESYT2, ETAA1, ETFA, ETFBKMT, ETFDH, ETNK1, ETNK1-DT, ETS1, ETS2,
ETV3, ETV4, ETV5, ETV6, EVI5, EVL, EWSAT1, EXD1, EXD2, EXO1, EXOC2, EXOC3L1, EXOC5, EXOC6B, EXOC8, EXOG, EXOSC3, EXOSC6, EXOSC7, EXOSC9, EXT1, EXT2, EXTL2, EXTL3, EZH1,
EZR, EZR-AS1, F11R, F12, F2RL1, F5, FA2H, FAABTP, FAAH2, FAAP100, FAAP20, FABP5P3, FADD, FADS1, FADS2, FADS6, FAF1, FAF2, FAIM, FALEC, FAM110A, FAM111A, FAM111A-DT, FAM111B, FAM114A1,
FAM117A, FAM117B, FAM120AOS, FAM120B, FAM120C, FAM131B-AS2, FAM133B, FAM133GP, FAM149B1, FAM151B, FAM151B-DT, FAM157A, FAM161B, FAM162A, FAM167A, FAM171A2, FAM177B, FAM187A, FAM199X, FAM204A, FAM217B, FAM219A, FAM219B, FAM220A, FAM222A,
FAM222B, FAM227A, FAM227B, FAM228B, FAM229A, FAM229B, FAM241B, FAM24B, FAM32A, FAM3C, FAM41C, FAM43A, FAM53B, FAM76A, FAM76B, FAM81A, FAM86B3P, FAN1, FANCA, FANCD2, FANCG, FANCL, FANCM, FAR2, FAR2-AS1,
FAR2P3, FARP1, FARP2, FARS2, FAS, FASN, FASTKD1, FASTKD2, FASTKD4, FASTKD5, FAU, FAUP4, FAXC, FAXDC2, FBF1, FBRS, FBXL12, FBXL13, FBXL15, FBXL16, FBXL18, FBXL19, FBXL2, FBXL22, FBXL4,
FBXL5, FBXL8, FBXO15, FBXO16, FBXO21, FBXO22, FBXO28, FBXO3, FBXO30, FBXO31, FBXO32, FBXO34, FBXO34-AS1, FBXO36, FBXO38, FBXO4, FBXO41, FBXO42, FBXO45, FBXO5, FBXO6, FBXO7, FBXO8, FBXW11, FBXW2,
FBXW4, FBXW7, FBXW8, FCER1G, FCHO2, FCHSD1, FCMR, FCRL3-AS1, FCSK, FDX2, FDXACB1, FDXR, FECH, FEM1A, FEM1B, FEN1, FENDRR, FER, FERMT1, FERMT2, FEZF1-AS1, FGD4, FGD5-AS1, FGD6, FGF1,
FGF18, FGF19, FGF22, FGF9, FGFBP2, FGFBP3, FGFR1, FGFR1OP2, FGFR2, FGFR4, FGGY, FH, FHAD1, FHDC1, FHIP1A, FHIP1A-DT, FHIP1B, FHIP2A, FHL1P1, FHL2, FHOD1, FHOD3, FIP1L1, FIRRM, FIS1,
FITM2, FJX1, FKBP14, FKBP15, FKBP1A, FKBP3, FKBP4, FKBP7, FKBP8, FKBP9, FKRP, FKTN, FKTN-AS1, FLCN, FLII, FLJ30679, FLJ33534, FLRT3, FLT3, FLT3LG, FLVCR1, FLVCR2, FLYWCH1, FLYWCH2, FMC1,
FMC1-LUC7L2, FMO4, FMO5, FN3K, FN3KRP, FNDC1, FNDC3B, FNDC5, FNIP1, FNIP2, FNTB, FO704657.1, FOCAD-AS1, FOLR1, FOS, FOSL1, FOXA1, FOXA3, FOXC1, FOXD1, FOXF1, FOXH1, FOXJ1, FOXJ3, FOXK2,
FOXL1, FOXN3, FOXO1, FOXP2, FOXP4, FOXP4-AS1, FOXRED1, FPGS, FPGT, FPGT-TNNI3K, FPR1, FPR2, FRA10AC1, FRAT1, FRAT2, FRG1, FRG1-DT, FRG1CP, FRG1HP, FRMD3, FRMD5, FRMD6, FRMD6-AS1, FRMPD1, FRRS1,
FRS2, FRS3, FRY, FRYL, FSAF1, FSBP, FSCN1, FSD1L, FST, FSTL3, FTCD, FTCDNL1, FTSJ3, FTX, FUBP1, FUCA1, FUCA2, FUNDC2, FURIN, FUS, FUT4, FUT8, FUZ, FXN, FXR1,
FXR2, FXYD2, FXYD5, FXYD6, FXYD7, FYCO1, FYN, FYRD1, FYTTD1, FZD1, FZD2, FZD3, FZD4, FZD4-DT, FZD5, FZD6, FZD7, FZD8, G2E3, G3BP1, G3BP2, G6PC3, GAA, GAB1, GABPA,
GABPB1, GABPB2, GABRQ, GAD1, GADD45A, GADD45B, GADL1, GAK, GAL, GALE, GALK1, GALK2, GALM, GALNS, GALNT11, GALNT12, GALNT14, GALNT9, GALT, GANAB, GANC, GAPVD1, GAR1, GAR1-DT, GAREM1,
GARNL3, GARS1, GAS1RR, GAS2, GAS2L3, GAS5, GAS7, GASK1B, GASK1B-AS1, GATA2, GATA3, GATA3-AS1, GATA6, GATA6-AS1, GATAD2A, GATAD2B, GATB, GATC, GATD1, GATD1-DT, GATM, GBA1, GBA1LP, GBE1, GBX1,
GCA, GCAT, GCAWKR, GCC2, GCC2-AS1, GCFC2, GCGR, GCH1, GCLC, GCLM, GCNT1, GCNT2, GCNT3, GCSH, GDAP1, GDAP2, GDE1, GDF11, GDF15, GDF5, GDF9, GDPD1, GDPGP1, GEM, GEMIN2,
GEMIN5, GEMIN6, GEMIN7, GEN1, GFI1B, GFM1, GFM2, GFOD1, GFOD2, GFPT1, GFPT2, GFRA2, GFUS, GFY, GGA1, GGA2, GGA3, GGACT, GGCT, GGCX, GGH, GGNBP2, GGPS1, GH1, GH2,
GHDC, GHRHR, GID8, GIGYF2, GIHCG, GIN1, GINS3, GINS4, GIPC2, GIPR, GIRGL, GIT1, GJC3, GK5, GLE1, GLG1, GLI1, GLI2, GLIPR1L1, GLIPR1L2, GLIPR2, GLO1, GLOD4, GLRA3, GLRX,
GLRX2, GLRX5, GLS, GLS2, GLT8D2, GLTC1, GLUD1, GLUD1P3, GLUL, GMCL1, GMFB, GMNC, GMNN, GMPPA, GMPR, GMPR2, GMPS, GNA11, GNA12, GNA13, GNAI2, GNAI3, GNAL, GNAQ, GNAS,
GNAT1, GNB1L, GNB5, GNE, GNG12, GNG12-AS1, GNL3, GNPAT, GNPDA1, GNPDA2, GNPNAT1, GNPTAB, GNRH2, GNRHR2, GNS, GOLGA1, GOLGA4, GOLGA4-AS1, GOLGA6A, GOLGA7, GOLGB1, GOLIM4, GOLM1, GOLM2, GOLPH3,
GOLPH3L, GOLT1A, GOLT1B, GON7, GOPC, GORAB-AS1, GORASP2, GOSR1, GOSR2, GOT1, GOT1-DT, GOT2, GPAA1, GPALPP1, GPAM, GPANK1, GPAT4, GPATCH11, GPATCH2, GPBP1, GPBP1L1, GPC2, GPD1L, GPD2, GPER1,
GPI, GPN2, GPN3, GPNMB, GPR107, GPR108, GPR137, GPR137C, GPR146, GPR156, GPR157, GPR158, GPR160, GPR161, GPR162, GPR17, GPR199P, GPR37, GPR37L1, GPR39, GPR87, GPRC5A, GPRC5C, GPRC5D-AS1, GPS2,
GPSM2, GPX1, GPX8, GRAMD1B, GRAMD1C, GRAMD2B, GRB14, GRB2, GRHL2, GRHL2-DT, GRHL3, GRHPR, GRIFIN, GRIK4, GRIN2B, GRK2, GRK3, GRK3-AS1, GRK4, GRK6, GRM4, GRM7-AS3, GRM8, GRN, GRPEL2,
GRPR, GRSF1, GRWD1, GSAP, GSDMD, GSE1, GSPT1, GSS, GSTA4, GSTCD, GSTK1, GSTO1, GSTO2, GSTZ1, GTF2A2, GTF2B, GTF2E2, GTF2F1, GTF2F2, GTF2H1, GTF2H3, GTF2H4, GTF2I, GTF2IP12, GTF2IRD1,
GTF2IRD1P1, GTF3C1, GTF3C2, GTF3C2-AS2, GTF3C3, GTF3C4, GTF3C5, GTF3C6, GTPBP1, GTPBP3, GTPBP4, GTPBP8, GTSE1, GTSE1-DT, GTSF1, GUCD1, GUCY2GP, GUF1, GULP1, GUSBP11, GUSBP2, GYG1, GYS1, GZF1, H1-9P,
H2AC12, H2AC15, H2AC17, H2AC20, H2AC25, H2AC4, H2AC6, H2AC7, H2AX, H2AZ2, H2AZ2-DT, H2BC12, H2BC14, H2BC15, H2BC17, H2BC18, H2BC21, H2BC26, H2BC4, H2BC5, H2BC6, H2BC7, H3-3B, H3C10, H3C12,
H3C4, H3C6, H3C9P, H3P1, H3P32, H3P41, H4C1, H4C16, H4C2, H4C8, H6PD, HAAO, HABP4, HACD1, HACD3, HACE1, HACL1, HADH, HADHA, HADHB, HAP1, HAPLN1, HAPLN2, HAPLN3, HAPSTR1,
HARBI1, HARS1, HARS2, HAS2, HAS2-AS1, HAS3, HASPIN, HAUS1, HAUS2, HAUS3, HAUS4, HAUS5, HAUS5-DT, HAUS8, HAX1, HBE1, HBEGF, HBG2, HBP1, HBS1L, HCFC2, HCG20, HCG27, HCN3, HCP5,
HDAC1, HDAC11, HDAC4, HDAC4-AS1, HDAC5, HDAC7, HDAC9, HDDC2, HDGF, HDHD2, HDHD3, HDHD5, HDHD5-AS1, HDLBP, HEATR1, HEATR5A, HEATR5A-DT, HEATR5B, HEATR6, HEBP2, HECA, HECTD1, HECTD3, HECW1, HECW2,
HEG1, HELB, HELLS, HELQ, HELZ, HEMK1, HEMK2, HERC1, HERC3, HERC5, HERC6, HERPUD1, HERPUD2, HERPUD2-AS1, HES1, HESX1, HEXA, HEXA-AS1, HEXB, HEXD, HEXIM2, HEYL, HFE, HFM1, HGH1,
HHAT, HHIP, HIBADH, HIBCH, HIC1, HID1, HIF1A-AS3, HIF1AN, HIGD1A, HIGD2A, HIGD2B, HIKESHI, HILPDA, HILPDA-AS1, HINFP, HINT1, HINT2, HINT3, HIP1, HIPK1, HIPK1-AS1, HIPK3, HIRA, HIVEP1, HJV,
HK2, HK2-DT, HLA-A, HLA-B, HLA-C, HLA-DMA, HLA-DRA, HLA-E, HLA-F, HLCS, HLCS-AS1, HLTF-AS1, HM13, HM13-IT1, HMCN1, HMG20A, HMG20B, HMGA1, HMGA2, HMGB1, HMGB2, HMGB3P22, HMGCR, HMGN1, HMGN3-AS1,
HMGN4, HMGXB3, HMGXB4, HMMR, HMOX1, HMOX2, HMSD, HNF4A-AS1, HNF4G, HNRNPA1, HNRNPA2B1, HNRNPA3, HNRNPAB, HNRNPC, HNRNPD, HNRNPF, HNRNPH1, HNRNPH3, HNRNPK, HNRNPL, HNRNPLL, HNRNPM, HNRNPR, HNRNPUL1, HNRNPUL2,
HNRNPUL2-BSCL2, HOGA1, HOMER1, HOMER2, HOMEZ, HOOK2, HOOK3, HOXA1, HOXA10-AS, HOXA10-HOXA9, HOXA13, HOXA9, HOXB6, HOXB9, HOXC-AS1, HOXD8, HPCAL1, HPCAL4, HPF1, HPGD, HPS1, HPS3, HPS4, HPS5, HPX,
HRAS, HRCT1, HRH1, HRK, HROB, HS2ST1, HS3ST1, HS3ST3B1, HS3ST5, HSBP1, HSBP1L1, HSD11B1L, HSD11B2, HSD17B1-AS1, HSD17B11, HSD17B12, HSD17B14, HSD3B7, HSDL1, HSDL2, HSF1, HSF2, HSF2BP, HSH2D, HSP90AA1,
HSP90B1, HSPA12A, HSPA13, HSPA14, HSPA1B, HSPA4, HSPA4L, HSPA5, HSPA5-DT, HSPA6, HSPA8, HSPA9, HSPB1, HSPB6, HSPB9, HSPBAP1, HSPBP1, HSPD1, HSPE1, HSPE1-MOB4, HTD2, HTR5A, HTR7, HUS1, HYI,
HYI-AS1, HYPK, IAH1, IBA57, IBA57-DT, IBTK, ICA1L, ICAM3, ID2, ID2-AS1, ID3, IDH1, IDH1-AS1, IDH2, IDH3A, IDH3B, IDI1, IDNK, IER3IP1, IER5, IER5L, IFI6, IFIH1, IFIT5, IFNAR1,
IFNAR2, IFNGR1, IFNLR1, IFRD1, IFRD2, IFT122, IFT140, IFT172, IFT27, IFT38, IFT46, IFT52, IFT56, IFT57, IFT70A, IFT74, IFT74-AS1, IFT80, IGDCC4, IGF2BP2, IGFBP3, IGFL4, IGHMBP2, IGLV1-36, IGLV1-40
